Organism: Homo sapiens
Source: Rat Genome Database disease ontology annotations
Evidence codes: IAGP association of genotype and phenotype

Genes annotated directly (1):
- IFT140 (intraflagellar transport 140): IAGP from ClinVar; IAGP from OMIM; IAGP from ClinVar PMID:16199547; 7 more

Disease: retinitis pigmentosa 80
A retinitis pigmentosa that has material basis in homozygous or compound heterozygous mutation in the IFT140 gene on chromosome 16p13.
Identifier: DOID:0061111
Synonyms: RETINAL CILIOPATHY DUE TO MUTATION IN THE RETINITIS PIGMENTOSA-1 GENE; RP80
Parent terms: is a autosomal recessive disease; is a retinitis pigmentosa
